Phenotype: absent vestibular hair cells
Species: Mus musculus
Database: Mouse Genome Informatics, Mammalian Phenotype annotations of single-gene genotypes
Description: absence of the sensory epithelial cells of the maculae and cristae of the membranous labyrinth of the inner ear which are normally in synaptic contact with the vestibular nerve
Identifier: MP:0004325
Parent terms: is a decreased vestibular hair cell number

Genes whose perturbation gives this phenotype (7):
- Atoh1 (atonal bHLH transcription factor 1): Atoh1<tm2Hzo>/Atoh1<tm2Hzo> PMID:10364557
- Atp2b2 (ATPase, Ca++ transporting, plasma membrane 2): Atp2b2<Elfin>/Atp2b2<Elfin> PMID:21325754
- Kcnq1 (potassium voltage-gated channel, subfamily Q, member 1): Kcnq1<tm1Apf>/Kcnq1<tm1Apf> PMID:15891643
- Lama2 (laminin, alpha 2): Lama2<dy>/Lama2<dy> PMID:12126936
- Pou4f3 (POU domain, class 4, transcription factor 3): Pou4f3<tm1Rsd>/Pou4f3<tm1Rsd> PMID:8637595
- Sox2 (SRY (sex determining region Y)-box 2): Sox2<ysb>/Sox2<ysb> PMID:15846349
- Tmprss3 (transmembrane protease, serine 3): Tmprss3<m1Ingm>/Tmprss3<m1Ingm> PMID:21454591
